Organism: Homo sapiens
Source: ChEA3 tissue library, other lower GI
Content: genes co-expressed with the factor in samples of this tissue

Co-expressed genes (300):
SLC25A6, PRDX2, NAPA, SF3B4, TMED9, ARAF, KXD1, DDA1, POLR2E, MRPL4, CSNK2B, RAB5C, RHOG, PIN1, PLOD3, FARSA, MLF2, RPL8, CLTA, KDELR1, SNRPB, TMEM175, DPM2, MRPL34, S100A16,
PRDX5, RNF167, CFL1, BANF1, NAXE, ITPA, GSTP1, LAMTOR1, ATP5MC2, SSU72, ANAPC11, SCAMP3, FIS1, RHBDD2, MRPL37, SGTA, COX4I1, EIF1, AP2S1, YIPF3, SOD1, AP1S1, EIF3G, NABP2, RNASEK,
RHOC, DYNLRB1, GSTO1, RPL18, ELOF1, MTX1, GPR137, DAD1, CLPP, WBP2, KEAP1, FDX2, COX8A, RAB11B, ADRM1, ABHD14B, TMEM53, NDUFA8, MRPL28, SNAPIN, URM1, TXN2, UBAC1, MLST8, DNAJC30,
NUDT16L1, TRMT112, TUFM, TMEM219, COX6A1, FAM32A, OTUB1, RTL8A, MICOS10, NDUFS2, PSME1, PLEKHJ1, NUDC, DDX41, PSMB5, PQBP1, UBXN1, NDUFA6, MRPL51, ERGIC3, NDUFB8, PSMA7, RPL24, ATP5PO, PEF1,
GET3, NME2, RNF7, COPE, GPX4, NPC2, PSMB7, UQCRH, TIMM13, NSMCE1, NKIRAS2, NDUFB9, FIBP, WDR83OS, SSR2, EIF3K, GPS1, RANGRF, SPCS1, HAX1, PSMB6, ATP6V1F, NDUFS7, CNPY3, PTPA,
BABAM1, NDUFB7, LSM2, UBA52, TRAPPC1, NDUFA10, DNTTIP1, PHF5A, TMED1, POLD4, PMVK, G6PC3, MRPL14, PHPT1, HIGD2A, NDUFS3, NDUFB10, C14orf119, ATP5PF, DCTN2, NDUFA11, RNPS1, RABAC1, SCAND1, PRR14,
DRAP1, PPDPF, RPS21, YIF1A, CD99, NUBP2, MPV17, PIGT, ARL2, NTMT1, MRPS11, TSSC4, ATP5MG, MRPL38, SNRPC, SPRYD3, COPS6, SF3B5, MSRB1, MRPS16, TMEM179B, MRPL27, NDUFB2, AUP1, CCDC167,
BUD31, LAMTOR5, TMEM9, MRPL23, UQCR11, TOMM6, YJU2, RFXANK, TECR, SSR4, COXFA4, NDUFB4, MRPS12, RPL36AL, NDUFS6, FAU, GTF3C5, RPL18A, PSMD4, RPS13, CAPZB, DDX56, AKT1S1, HSD17B10, ARHGDIA,
SNRPA, C9orf78, GFUS, DIABLO, POP4, BTF3, BLVRB, RPS16, BRK1, OAZ1, MDH2, ELP5, BCL2L12, PDZD11, AIP, SLC25A11, CREB3, TIMM8B, DMAC2, CCDC124, BAD, SHKBP1, STOML2, SAP30BP, NDUFS8,
VPS28, PFDN2, ATRAID, ISOC2, WBP1, ACOT8, SEC61B, RPL19, UROD, DCTN3, CIAO2B, UXT, SLC35H1, GABARAP, VPS25, IDH3B, AURKAIP1, MAP1S, EMC7, TEX264, USE1, RBCK1, LMAN2, RPS15, MOSPD3,
RBM42, PIAS4, PARK7, ISG15, SNRNP25, SCO2, ICAM3, RPS5, UQCRC1, NHP2, PPP1CA, NDUFAB1, ZFPL1, LAMTOR4, BRMS1, TXNDC17, DDX39A, RPS14, ATP5MC1, PSMD8, ECSIT, COX6B1, RNF181, DNAJC4, EDF1,
DDT, HCFC1R1, EEF1D, IDH3G, NDUFAF3, GRPEL1, RBX1, TMEM11, ATP6V0C, APRT, ERP29, ERG28, MKKS, MRPL43, TRAPPC6A, PIH1D1, MTHFS, MRPS24, POLR2L, C12orf57, NDUFA13, LSM7, COMMD5, EGLN2, SPAG7

Transcription factor: ATF5 (activating transcription factor 5)
